Organism: Saccharomyces cerevisiae S288C
Source: Gene Ontology annotations
Aspect: biological process
Evidence codes: IMP mutant phenotype

Genes annotated directly (1):
- UBP6 (ubiquitin-specific protease UBP6): involved in, IMP PMID:21658604

Further genes annotated to more specific terms (8):
- RPN11 (proteasome regulatory particle lid subunit RPN11)
- MND2 (Mnd2p)
- AMA1 (Ama1p)
- PTH2 (aminoacyl-tRNA hydrolase)
- RPN10 (proteasome regulatory particle base subunit RPN10)
- RSP5 (NEDD4 family E3 ubiquitin-protein ligase)
- CDC20 (ubiquitin-protein transferase activating protein CDC20)
- CDH1 (Cdh1p)

GO term: regulation of proteasomal ubiquitin-dependent protein catabolic process
Any process that modulates the frequency, rate or extent of the breakdown of a protein or peptide by hydrolysis of its peptide bonds, initiated by the covalent attachment of ubiquitin, and mediated by the proteasome.
Identifier: GO:0032434
Parent terms: is a regulation of proteasomal protein catabolic process; is a regulation of ubiquitin-dependent protein catabolic process
Regulates: regulates proteasome-mediated ubiquitin-dependent protein catabolic process
Child terms with annotated genes: negative regulation of proteasomal ubiquitin-dependent protein catabolic process (2); positive regulation of proteasomal ubiquitin-dependent protein catabolic process (6); regulation of anaphase-promoting complex-dependent catabolic process (4)
